Transcription factor: ZNF846 (zinc finger protein 846)
Species: Homo sapiens
Database: ChEA3 tissue library, breast
Content: genes co-expressed with the factor in samples of this tissue

Co-expressed genes (300):
ZNF844, FBXO48, FAM74A4, SULT1C4, SPMIP8, RP11-2I17.1, CNDP1, MAGIX, ZNF320, SLC68A1, ANKS4B, KIN, AP000705.8, DUSP19, ZNF674, BCL2L15, MDH1B, AMD1P4, MYCBPAP, ABRAXAS1, NKAP, ZNF556, RP11-386I23.1, KCNRG, DUSP28,
TLCD2, RP11-566K19.12, TPTE2P6, PDE6A, TSGA13, LRRC27, LRRC57, TARS3, ABI3, PNLIPP1, GPR82, CSF2RA, ZNF365, RP11-58E21.1, QTMAN, SNX29P2, CCL16, GEMIN6, ZNF568, OTUD6A, AKAP7, SLC25A34, RP11-176H8.1, SPIB, WNT9B,
CICP27, MAST1, BTF3P15, LRRC2, RP11-347C12.3, ZNF554, NPHP1, ANKUB1, OPRD1, PAPLN, ZNF157, PTGES3L, ZNF876P, ZNF221, SANBR, ZNF665, P2RX7, ZNF383, IGSF6, NPY6RP, ZFP14, ZNF583, CTB-159G17.3, SLC9B1P4, SPTB,
ZNF662, ZNF677, AC110926.4, OR5K4, RAD9B, PATL2, ZNF765, RP11-339B9.1, BNIP3P28, CA5A, SDCCAG8, ZNF345, ODF4, ANKRD44, AP4S1, SLC36A2, MTCO1P25, BCL2L14, RP11-804M7.1, ZNF225, HOGA1, SLC19A4P, RP11-266I3.1, SENP7, ZNF793,
SLC25A16, ZIK1P1, ZNF559, GDPD1, CDC50CP, FAM90A14, ZNF283, TMEM130, CRX, DNAJC24, CCDC38, RP11-15G8.1, KIFAP3, CDH15, INMT-MINDY4, AICDA, KLHL6, BCLAF3, SPACA9, PRSS27, HELB, DENND2C, CLBA1, SGK2, PLA2G4C,
ZNF880, OLA1P3, VSIG1, NANOGP1, DMAC2L, HYKK, ZNF774, CRYZL1, GTF2IP11, PRXL2C, KCNA7, NYAP2, RP11-570L14.1, AMHR2, ABCD1P3, AL354828.1, TMEM266, RP11-399F4.1, ATP1B4, C12orf76, INSL3, WBP2P1, MEI1, LRRN4CL, MAP2K6,
IL25, OR10Q1, PRAMEF30P, DAPK2, RP11-294O2.1, ELMOD3, CYP17A1, ZNF490, GPR173, CROCCP3, CCDC30, ZNF8, CEP44, SAXO4, CD96, CR769776.3, ANKK1, OR2W2P, PYHIN1, ABCD1P2, APOBEC3D, PNLIPRP1, RP11-44M6.3, RP11-142C4.4, RP11-480I12.9,
RP11-402L1.12, CUX2P1, ZKSCAN7, OR4R2P, SSBP2, ADH5P2, RP11-989E6.13, TMEM233, NBPF7P, DRC8, SLC20A1P3, LYPLA2P3, RASGRP3, C16orf95, DRAXIN, CFAP221, AGBL1, LOXHD1, ABHD18, TBXA2R, MRPS17P1, TCF23, TNNI3, DNAL1, CCR4,
OR7D2, SH3TC2, NDST3, HSH2D, SSX8P, CTB-23I7.3, ZNF470, HAVCR2, ARHGAP23P1, SLC35E2A, SLC47A1, FLT3LG, PRDM14, GOLGA2P6, RP11-510P12.1, RP11-89K10.2, TRPC6P1, MED11, ZNF716, CTD-2060F24.1, IL15, RP11-704M14.2, IDO2, ZNF285, ELOCP33,
B3GALNT1P1, ZNF90P3, WDR93, AMN1, ZRANB3, IGLV3-2, GRK4, TMEM91, TMEM116, NANOG, RP4-555N2.4, RP11-185H22.1, TMC1, CCDC127, IGHVII-43-1D, ZNF154, RPL23AP52, RP11-592H6.3, CHST12, OR4R1P, NSUN6, LRRC19, ATCAY, METTL21EP, FXYD6P3,
FCAR, RP5-859I17.3, HOXB13, RP11-70K10.2, SF3A3P2, AC005741.2, AC062022.1, PHB1P7, GUSBP5, RP11-403I13.10, CSDC2, RP11-156F23.2, ZNF439, IRGQ, RP5-905H7.10, SEPTIN14P19, RP11-111M22.2, CREG2, MSH5, CTD-2342I9.1, GS1-541M1.2, SLC17A6, RPSAP67, RP11-231P20.2, IGLVV-66,
CDRT15P2, NOS2P3, RP11-766F14.2, AC006390.4, CTAGE16P, BSND, AC096582.8, ZNF850, CH17-472G23.2, RP1-263J7.2, C5AR2, FAM166AP6, NQO2, OR6K5P, RP1-249C1.1, TIMM9P3, SAG, IGLVIV-66-1, RPP14, EEF1GP3, SLC20A1P2, RP11-758M4.3, EXD3, LRRC28, FER1L6
